Compound: PD226960
Species: Homo sapiens
Database: Probes & Drugs

Targets (4):
- TP53 (tumor protein p53): biochemical pActivity 5.0
- LMNA (lamin A/C): biochemical pActivity 4.45
- FFP: biochemical pActivity 4.35
- SMN1 (survival of motor neuron 1, telomeric): biochemical pActivity 6.0
